microRNA set: GO0008081 phosphoric diester hydrolase activity
Species: Homo sapiens
Database: miEAA, miRWalk GO mature

microRNAs (12):
- hsa-miR-185-5p
- hsa-miR-215-5p
- hsa-miR-101-3p
- hsa-miR-17-5p
- hsa-miR-877-3p
- hsa-miR-30a-5p
- hsa-miR-935
- hsa-miR-93-5p
- hsa-miR-99a-5p
- hsa-miR-100-5p
- hsa-miR-192-5p
- hsa-miR-148b-3p
